dolichyl pyrophosphate Glc2Man9GlcNAc2 alpha-1,2-glucosyltransferase activity
Aspergillus nidulans FGSC A4, Gene Ontology annotations

Catalysis of the addition of the third glucose residue to the lipid-linked oligosaccharide precursor for N-linked glycosylation; the transfer of glucose from dolichyl phosphate glucose (Dol-P-Glc) on to the lipid-linked oligosaccharide Glc(2)Man(9)GlcNAc(2)-PP-Dol.

Identifier: GO:0106073
Parent terms: is a dolichyl-phosphate-glucose-glycolipid alpha-glucosyltransferase activity
Aspect: molecular function
Evidence codes: IBA biological aspect of ancestor; IEA electronic annotation; ISS sequence or structural similarity

Genes annotated directly (1):
- alg10 (dolichyl-P-Glc:Glc(2)Man(9)GlcNAc(2)-PP-dolichol alpha-1,2- glucosyltransferase): enables, IBA; IEA; ISS
